Transcription factor: POU5F2 (POU domain class 5, transcription factor 2)
Species: Homo sapiens
Database: ChEA3 tissue library, other lower GI
Content: genes co-expressed with the factor in samples of this tissue

Co-expressed genes (300):
INTU, NOPCHAP1, SERPINA10, CFAP69, ADAM32, KLRD1, LCLAT1, SRD5A1, KYNU, CCDC125, SLFN12L, FBXO15, ZNF670-ZNF695, XRCC2, AL023806.1, CCDC169, CLN5, AC008072.1, RP11-749H20.3, SHPRH, CCDC30, CYP46A1, TRAPPC3L, THADA, TIGD1,
RP11-157K17.5, AP002962.1, BAZ2B, RNF138P1, ERVW-1, SPATA6L, CPLANE1, MYLK3, RP11-484L7.2, SHOC1, LHFPL5, KCNV1, FCRL5, RPAP2, UNC80, ZNF471, AP000769.1, SMAD2, GADL1, RP11-631M21.7, PGBD2, CYB5R4, ZNF280D, TAS2R30, TMC2,
INTS6, FGF13, DYNAP, ZNF480, EFHC1, KIAA0825, ZNF562, RP11-631M6.3, DDX18P5, ZNF37A, TECRL, RP11-775J23.2, AC000367.1, PDHA1P1, DELEC1, TPH2, PLEKHA5, RP1-37M3.8, TMEM14EP, MBD5, SMG1, TEX9, CFLAR, IQCF3, RP11-453N18.1,
MMS22L, VPS13C, B4GALNT2, PSMD10P1, RP11-393I2.2, MARK2P8, RP11-455G16.1, SZT2, TET2, SMG1P3, ZSCAN30, SPICE1, TAS2R64P, KMT2C, AP004289.1, RP11-315D13.1, ZBTB20, RP11-274J7.3, BPTF, PRDM5, ZDHHC15, SNRPGP18, PRDX3P4, RP11-351O1.4, MEGF11,
DDX18P1, ATAD2B, ALPK1, RPS4XP5, TPRXL, DDHD1, ZNF292, RP11-39E3.5, RP11-1264N5.1, CTD-2554C21.2, TFPI, ZNF121, IGFL4, NXNL2, CCDC171, AC092881.1, FAM228B, SFT2D2, ZNF333, MAPK6P3, RP11-95I19.2, RP11-329J18.4, AC006994.1, TMEM182, BDP1,
RP11-474L11.5, TAS2R3, VPS13B, SETP10, RP11-182I10.2, RP11-75A9.3, RALGAPA1, FRK, HERC4, MYO9A, AL138479.3, RP11-124L9.2, RP11-317B17.4, C4BPB, CTD-2540L5.9, AC002400.1, TTC7B, TEX35, AC096921.2, AC023271.1, AKR1B15, MGA, HELB, RP4-620E11.4, OSTCP8,
PCM1, WFDC11, ATXN3, KDM5A, UGGT2, CCDC144BP, ZNF451, UTRN, ATM, AC002543.2, RP11-9J18.1, RP11-177N22.2, CTD-2381F24.1, CCDC122, GDAP2, BRWD1, RP11-536C10.3, TRPS1, CPN2, RP4-591B8.2, CHCHD4P5, WFDC12, RALGAPA1P1, ARID1B, LINC02898,
HSPE1P11, RP11-95J11.1, ANKRD36, MTAP, CFL1P1, STK3, CAPS2, USP34, ANKLE1, BNIP3P10, COA1, CYB5R5, RP11-539G18.1, RP11-406H23.5, DYNC2H1, ODF2L, GOLGB1, PIAS2, RAD51AP1P1, ALMS1, MACF1, CCDC144A, BIRC6, RP11-801G16.2, ZNF268,
MESTP1, ZC3H11D, RAD51B, LRRTM2, RP11-52I18.1, RP11-680L20.1, RP11-767L7.2, NECTIN4-AS1, CSMD3, HTRA4, SPTLC3, GGNBP1, SMG1P5, AC073052.1, TAS2R13, NANOGP5, MDM4, SECISBP2, SACK1A, PHB1P2, HSPA8P4, RP11-402L5.2, RPL31P58, USP17L7, ZBTB37,
PREX2, CHD2, ZPBP2, HOOK3, RAD17P2, RP11-180P8.4, RP11-86K22.1, RP11-277I20.2, HNRNPA1P54, RP11-72B4.2, NOTCH2NLA, MAP1LC3BP1, TRDMT1, TAS2R50, PHF20L1, ERCC6L2, MLH3, SLC2A3P4, ZNF264, RPL36AP41, ZNF782, ACSM6, RP11-117N2.2, CTC-250P20.1, ZBED6,
RP11-809N8.6, RESF1, PRH2, PUS7L, ASB4, LECT2, ALG11, RAB11FIP1P1, ATP6V0E1P1, SRMP2, EFCAB6, TSEN15P2, SCART1, RP11-22B10.3, MAB21L3, ZNF638, CCNB2P1, TAS2R15P, NDUFA3P2, MIPOL1, TESPA1, DUTP7, ZNF254, RP11-420A21.1, TOGARAM1,
DNAH14, PIK3C3, TAS2R18P, ZNF43, RP11-1029M24.4, PNPLA5, DOCK7, AP004290.1, RP11-432B6.1, RIF1, RPL13P4, UBE2CP1, ZNF808, ITK, GCSAML, RP11-506H20.2, EFCAB13, RPL7P14, CRLF3, QTRT2, ATR, UBR5, GVQW1, RP11-182I10.1, GTF2F2P1
